# abnormal hair cell physiology

Organism: Mus musculus (genes given as human orthologs)
Source: Harmonizome dataset MPO Gene-Phenotype Associations
Set type: phenotype
Association: gene-phenotype associations from phenotyping studies of knockout mice
Measurement: association by various assays depending on phenotype

any functional anomaly of the sensory epithelial cells of the inner ear (Mammalian Phenotype Ontology, MP_0003879)

Genes (35):
- ADGRV1 (adhesion G protein-coupled receptor V1)
- ALG10 (ALG10 alpha-1,2-glucosyltransferase)
- ATP2B2 (ATPase plasma membrane Ca2+ transporting 2)
- BSN (bassoon presynaptic cytomatrix protein)
- CACNA1D (calcium voltage-gated channel subunit alpha1 D)
- CDH23 (cadherin related 23)
- CDKN2D (cyclin dependent kinase inhibitor 2D)
- CHD7 (chromodomain helicase DNA binding protein 7)
- CHRNA10 (cholinergic receptor nicotinic alpha 10 subunit)
- CHRNA9 (cholinergic receptor nicotinic alpha 9 subunit)
- CLRN1 (clarin 1)
- ESPN (espin)
- GJB6 (gap junction protein beta 6)
- HPN (hepsin)
- KCNMA1 (potassium calcium-activated channel subfamily M alpha 1)
- KCNQ4 (potassium voltage-gated channel subfamily Q member 4)
- MYO1C (myosin IC)
- MYO7A (myosin VIIA)
- OTOF (otoferlin)
- OTOS (otospiralin)
- PAX8 (paired box 8)
- PDZD7 (PDZ domain containing 7)
- PSAP (prosaposin)
- PTPRQ (protein tyrosine phosphatase receptor type Q)
- SCARB2 (scavenger receptor class B member 2)
- SLC17A8 (solute carrier family 17 member 8)
- SLC26A5 (solute carrier family 26 member 5)
- STRC (stereocilin)
- TECTA (tectorin alpha)
- THRB (thyroid hormone receptor beta)
- TMC1 (transmembrane channel like 1)
- TMC2 (transmembrane channel like 2)
- TRIOBP (TRIO and F-actin binding protein)
- USH1C (USH1 protein network component harmonin)
- USH1G (USH1 protein network component sans)

Link: http://www.informatics.jax.org/searches/Phat.cgi?id=MP:0003879
